Chromosome 19
Rattus norvegicus, miEAA, miRBase Chromosomes precursor

microRNAs (14):
- rno-mir-1199
- rno-mir-138-2
- rno-mir-140
- rno-mir-181c
- rno-mir-181d
- rno-mir-23a
- rno-mir-24-2
- rno-mir-27a
- rno-mir-3084a-1
- rno-mir-328a
- rno-mir-3550
- rno-mir-3564
- rno-mir-6318
- rno-mir-709
